Organism: Mus musculus (genes given as human orthologs)
Source: Harmonizome dataset MPO Gene-Phenotype Associations
Set type: phenotype
Association: gene-phenotype associations from phenotyping studies of knockout mice
Measurement: association by various assays depending on phenotype

Genes (106):
SDCCAG8 LLGL1 DLG5 WASF1 TP73 BRD7 GLI3 GDF7 AP4E1 NAPA SLC25A12 SPTAN1 SMARCC1 VANGL2 FZD3 LBR PSEN1 NFIA CABLES1 RND3 SCRIB FGFR2 NPAS3 HSD17B2 FKRP
USP18 EIF4H CDON UCHL5 APAF1 TDO2 CDK5R1 NRDC ASPM SOX2 NFIX IGF2BP1 MKKS FOXC1 CLCN3 PDE11A MAP1B ATP1B2 ID4 DPCD TSKU MYCBP2 SLX4 ADGRA2 EMX2
BBS2 TAL2 PPARD PKD1 HYDIN DHCR7 AK8 BBS4 COL18A1 LRP2 POMGNT1 MBOAT7 ZIC2 E2F5 MAPK8IP3 CASP9 FES ULK4 CELSR2 JAM3 ATXN1L NEK1 SPEF2 OPHN1 AK7
L1CAM ZIC5 PHGDH CHD7 DSCAM DNAH5 HSF2 MDM4 TRIM71 FOXJ1 VAC14 MYH10 ANK2 MSI1 ARHGAP5 SPAG6 CACNA1C HSF1 ATAT1 BBS1 ZNF423 NME7 DNAAF2 LRP8 B4GALT2
PTPN9 CHL1 ASPA HTT PAX3 CD247

Set: abnormal lateral ventricle morphology
any structural anomaly of the cavity in each of the cerebral hemispheres derived from the cavity of the embryonic neural tube; they are separated from each other by the septum pellucidum, and each communicates with the third ventricle by the foramen of Monro, through which also the choroid plexuses of the lateral ventricles become continuous with that of the third ventricle (Mammalian Phenotype Ontology, MP_0000823)
Link: http://www.informatics.jax.org/searches/Phat.cgi?id=MP:0000823
